# patulin CTD 00006474

Organism: Homo sapiens
Source: Enrichr library DSigDB
Set type: genes related to a drug: targets, kinase assay hits, perturbation signatures and literature links
Resource: http://tanlab.ucdenver.edu/DSigDB/DSigDBv1.0/

Genes (31):
SOD1, IFNG, VDR, IL13, CLDN3, CLDN4, ATF3, DDIT3, TP53, CDK1, IL10, CXCL8, CFL1, PPP1R15A, PPARG, PMAIP1, MAPK3, IL4, OCLN, BID, XBP1, TDP1, JUN, IL1B, CLDN1,
MAPK1, MAPT, USP1, CAT, BCL2L11, TJP1
